CHEMBL165162
Homo sapiens, DSigDB

Evidence: Therapeutic Target Database

Inhibitor (4):
- HDAC1 (histone deacetylase 1)
- HDAC6 (histone deacetylase 6)
- HDAC4 (histone deacetylase 4)
- HDAC2 (histone deacetylase 2)
